# HMX2 (H6 family homeobox 2)

Organism: Homo sapiens
Source: ChEA3 tissue library, pancreas
Content: genes co-expressed with the factor in samples of this tissue

Co-expressed genes (300):
PAF1, HMX3, MED29, FOXO1B, AKT2, RP11-126O22.1, TIMM50, FBXO17, PSMC4, VAX1, FBL, HOXC10, SUPT5H, CEND1, HOXC13, BARX1, ESX1, HOXC12, H3P4, PRR35, CTPS1, DDX43, CARD18, FBXO27, SAMD4B,
POLR1E, ZNHIT6, RP1-302G2.5, RGS20, CYB5R2, TBX1, HHIPL2, UBE2S, EIF3K, PRAME, TMEM278, TPX2, CTB-14A14.2, B4GALNT1, RPS16, OOEP, HOXC11, KIF25, RBM24, SLC35F2, ZNF878, DRAP1, EID2, MRPS12, KCNQ5,
PITX3, CIMAP1D, DDIAS, RP11-561N12.5, NFKBIB, CGAS, CABYR, RUMY2, TRIM6, ZNF780B, GNA12, NRIP3, CEP55, KHSRPP1, ATF5, SLC10A4, CDCA5, ELOVL2, MELK, RRM2, CLTA, RP11-501C14.7, ARHGAP11A, MYBL1, DLL3,
RP11-145E5.5, TP53TG3B, DLX2, ATP8B3, RP11-71B7.1, RP11-125H8.1, CCT6A, RP11-146E13.5, MCOLN2, PAX2, RACGAP1, ACP7, SPAG5, RP11-126O22.11, CA8, LRFN1, KIF4A, RUMY4, RP11-126O22.10, TYMS, GRHPR, RFLNB, HTR1B, U2AF2, CBX3,
MICB, ALYREF, CIP2A, SH2D5, BIRC5, CEP20, EIF4G2, ACOT12, PABIR2, KIF23, CEP85, CBL, RP11-55J15.2, CENPI, RP11-126O22.2, OR2AG2, RP11-126O22.7, MT1L, CCNP, BUB1B, NUP98, NETO2, ARHGAP19, BTG4, IL31RA,
RP11-564D11.3, ERCC6L, PGAM1, RP11-126O22.8, OSTM1, AVPR2, NXN, RP11-126O22.9, WDR76, RP11-38J22.2, PRC1, RBFA, PPP1R14A, MRGBP, CRIPTOP7, HSF2BP, RRS1, FKBP1A, SATB2, RUMY1, SGO2, RPS6P8, RP11-496I2.5, PRIM2, NIPA1,
CDCA8, ANLN, FZD9, OTUB2, ADORA2B, ARHGAP29, EIF3B, BUB1, RP11-561N12.6, UBASH3B, MFGE8, HOXB7, CDC7, RPL29P23, PLEKHG2, CTD-2006C1.10, HJURP, SPDL1, SNX18P7, EIF3EP1, CCP110, UBE2M, RP11-494O16.3, DLX3, FAM43A,
KRT32, HERC4, AC013461.1, LRRC8C, KRR1, EIF5A2, DEPDC1, INHBB, CENPO, CENPA, INPP5A, EPB41L2, DPY19L2P1, NRG2, FAM43B, BUB3, MERTK, ANKRD63, ELMOD1, ASCC1, MAP3K10, C1QTNF12, LA16C-60H5.7, NSUN2, PSMD13,
GAS2L3, MRTO4, RPSAP65, GRK1, NF2, ZNF546, HOXC6, HAPLN3, GINS1, RBMXL2, DNAJC9, DYRK1B, NEMP1, OIP5, KPNB1, SMIM45, NABP2, CTD-2561J22.3, FIGNL1, MTFR1, HASPIN, CHORDC1, RP11-126O22.3, FHL2, TCAM1P,
SARS2, KIF2C, TTPA, ECT2, CFL1, EMD, KCTD5, GOLM2P1, EFHD1, ITPRIPL1, MREG, HNRNPF, ZNF239, CENPH, KLHL5, MED15P5, ZBTB5, CYP26C1, CDC20, HSPA8, STAC, PGAM5, IPO7, NEU4, SBK3,
NCAPH, CCDC63, PLK1, CENPVL1, RP11-141O19.1, ZNF215, BFAR, NEU3, NCAPD3, TRIP13, AC090505.5, GPIHBP1, CHRNA10, TWNK, CNTROB, GBX2, EPDR1, CSH2, CHEK1, AKAP12, CCDC137, NAP1L4, POFUT1, CD109, KNL1,
TNNT1, NCEH1, RIC8A, SLC29A1, LRRC46, PCOLCE2, TP53TG3C, EIF4G1, ERLIN1, POLA2, KIF11, BNIP3P11, CENPVL3, C12orf56, NCAPG2, RP11-23J9.7, ARL6IP1, WBP1L, RHOG, UNG, RP11-686D22.3, HYLS1, ZWILCH, RP11-381E24.4, GNG13
